# Negative regulators of imd signaling pathway (IMD-N)

Organism: Drosophila melanogaster
Source: FlyBase signaling pathways

Members (45):
asRNA:CR11538, bam, casp, CG17985, Charon, Cul1, CYLD, dnr1, Drice, flfl, His2Av, lncRNA:CR33942, lwr, mir-275, mir-277, mir-308, mir-310, mir-311, mir-312, mir-313, mir-317, mir-981, mir-9a, Myc, otu,
PGRP-LB, PGRP-LF, PGRP-SC1a, PGRP-SC1b, PGRP-SC2, pirk, Pp4-19C, PPP4R2r, puc, puf, scny, SH3PX1, SkpA, Slmap, slmb, Su(var)2-10, TM9SF2, TM9SF4, trbd, Usp2

Identifier: FBgg0001196
Parent terms: subgroup of Imd signaling pathway (IMD)
